Organism: Mus musculus
Source: MSigDB 2026.2.Mm, GO biological process

Members (5):
- Gh (growth hormone)
- Icmt (isoprenylcysteine carboxyl methyltransferase)
- Acer1 (alkaline ceramidase 1)
- Insrr (insulin receptor-related receptor)
- Kcnk4 (potassium channel, subfamily K, member 4)

Set: GOBP_RESPONSE_TO_ALKALINE_PH
response to alkaline pH
Exact source: GO:0010446
